agmatine biosynthetic process (GO:0097055)
Homo sapiens, miEAA, GO Annotations indirect mature

microRNAs (75):
hsa-let-7e-5p, hsa-miR-1-3p, hsa-miR-106a-5p, hsa-miR-106b-5p, hsa-miR-1224-3p, hsa-miR-1245a, hsa-miR-1262, hsa-miR-1306-5p, hsa-miR-1323, hsa-miR-150-5p, hsa-miR-151a-3p, hsa-miR-16-2-3p, hsa-miR-17-5p, hsa-miR-186-3p, hsa-miR-18a-3p, hsa-miR-1913, hsa-miR-195-3p, hsa-miR-20a-5p, hsa-miR-20b-5p, hsa-miR-212-5p, hsa-miR-25-3p, hsa-miR-26b-5p, hsa-miR-302a-3p, hsa-miR-302b-3p, hsa-miR-302c-3p,
hsa-miR-302d-3p, hsa-miR-302e, hsa-miR-30d-5p, hsa-miR-32-5p, hsa-miR-324-3p, hsa-miR-363-3p, hsa-miR-367-3p, hsa-miR-372-3p, hsa-miR-373-3p, hsa-miR-4325, hsa-miR-4504, hsa-miR-4517, hsa-miR-4701-3p, hsa-miR-4731-5p, hsa-miR-4757-5p, hsa-miR-508-5p, hsa-miR-5089-5p, hsa-miR-512-3p, hsa-miR-519d-3p, hsa-miR-520a-3p, hsa-miR-520b-3p, hsa-miR-520c-3p, hsa-miR-520d-3p, hsa-miR-520e-3p, hsa-miR-520g-3p,
hsa-miR-520h, hsa-miR-526b-3p, hsa-miR-548o-3p, hsa-miR-548p, hsa-miR-5589-5p, hsa-miR-619-5p, hsa-miR-6506-5p, hsa-miR-6512-3p, hsa-miR-6513-3p, hsa-miR-661, hsa-miR-6720-5p, hsa-miR-6736-5p, hsa-miR-6742-3p, hsa-miR-6744-3p, hsa-miR-6776-5p, hsa-miR-6778-3p, hsa-miR-6813-3p, hsa-miR-6849-3p, hsa-miR-6878-3p, hsa-miR-766-3p, hsa-miR-7703, hsa-miR-8079, hsa-miR-92a-3p, hsa-miR-92b-3p, hsa-miR-93-5p
